Organism: Mus musculus
Source: miEAA, miRWalk GO mature

microRNAs (1):
mmu-miR-466h-5p

microRNA set: GO0006549 isoleucine metabolic process
